# spermatid nucleus differentiation

Organism: Drosophila melanogaster
Source: Gene Ontology annotations
Aspect: biological process
Evidence codes: IMP mutant phenotype

The specialization of the spermatid nucleus during the development of a spermatid into a mature male gamete competent for fertilization.

Genes annotated directly (3):
- Diap1 (Death-associated inhibitor of apoptosis 1): involved in, IMP PMID:14737191
- hyd (hyperplastic discs): involved in, IMP PMID:20604743
- pAbp (poly(A) binding protein): involved in, IMP PMID:20604743

Further genes annotated to more specific terms (25):
CG42355, fws, CG14835, Iswi, atlas, Mst77F, Nap1, Cog3, ProtA, Cog8, Cog1, ctp, Tpl94D, scat, Mst77Y-13, Cog2, Cog4, Cog7, Prosalpha6T, pal, Mst77Y-7, HP1e, Cog6, ProtB, Prtl99C

Identifier: GO:0007289
Synonyms: spermatid nuclear differentiation
Parent terms: is a nucleus organization; part of spermatid development
Child terms with annotated genes: spermatid nucleus elongation (11); sperm DNA condensation (14)
